Organism: Candidozyma auris
Source: Gene Ontology annotations
Aspect: biological process
Evidence codes: IMP mutant phenotype

Genes annotated directly (4):
- TPK1 (cAMP-dependent protein kinase catalytic subunit TPK1): acts upstream of or within, IMP PMID:37780854
- CDC25: acts upstream of or within, IMP PMID:37780854
- CYR1 (adenylate cyclase): acts upstream of or within, IMP PMID:37780854
- TPK2 (cAMP-dependent protein kinase catalytic subunit): acts upstream of or within, IMP PMID:37780854

Further genes annotated to more specific terms (3):
- B9J08_000269
- B9J08_000822
- B9J08_002223

GO term: regulation of secretion
Any process that modulates the frequency, rate or extent of the controlled release of a substance from a cell or a tissue.
Identifier: GO:0051046
Parent terms: is a regulation of transport
Regulates: regulates secretion
Child terms with annotated genes: positive regulation of secretion (2); regulation of secretion by cell (3)
